# neonatal-onset type II citrullinemia

Organism: Saccharomyces cerevisiae S288C
Source: Alliance of Genome Resources disease annotations
Evidence codes: IEA electronic annotation

A citrullinemia characterized by poor growth, intrahepatic cholestasis, and increased serum citrulline that has material basis in homozygous or compound heterozygous mutation in the SLC25A13 gene on chromosome 7q21.

Associated genes (1):
- AGC1 (citrin): implicated via orthology, IEA based on Aralar (Dme), SLC25A13 (Hsa)

Identifier: DOID:0070341
Synonyms: CDNI; neonatal citrullinemia; neonatal citrullinemias; neonatal intrahepatic cholestasis caused by citrin deficiency; NEONATAL INTRAHEPATIC CHOLESTASIS DUE TO CITRIN DEFICIENCY; neonatal-onset citrullinemia type 2
Parent terms: is a autosomal recessive disease; is a Citrullinemia Type 2
